regulation of actin polymerization or depolymerization
Bos taurus, Gene Ontology annotations

Any process that modulates the frequency, rate or extent of the assembly or disassembly of actin filaments by the addition or removal of actin monomers from a filament.

Identifier: GO:0008064
Parent terms: is a regulation of actin filament length; is a regulation of actin filament organization
Regulates: regulates actin polymerization or depolymerization
Child terms with annotated genes: regulation of actin filament polymerization (80); regulation of actin filament depolymerization (40)
Aspect: biological process
Evidence codes: IEA electronic annotation

Genes annotated directly (3):
- ARHGAP35 (Rho GTPase activating protein 35): involved in, IEA
- SWAP70 (switching B cell complex subunit SWAP70): involved in, IEA
- WAS (WASP actin nucleation promoting factor): involved in, IEA

Further genes annotated to more specific terms (91):
ALOX15, WDR1, SPTBN2, PFN1, CYFIP2, VIL1, SPTBN1, VILL, CDC42EP1, CSF3, LMOD3, TMOD4, PYCARD, PDXP, LMOD1, BAIAP2L1, SSH3, BAIAP2, CRACD, KANK3, KANK1, LIMA1, CYRIB, F2RL1, BAIAP2L2,
DSTN, LMOD2, EPS8, CAPG, ARPC5, ARFGEF1, HIP1R, PLEKHG2, PRKCD, PTK2B, SSH2, TMOD3, ACTN2, SH3BP1, TMOD1, RASA1, NCK1, DBNL, GSN, PLEKHH2, PRKCE, PIK3CA, PLEK, NCKAP1, ARPC5L,
ABITRAM, CDC42EP2, MTPN, AVIL, CAPZB, SVIL, CAPZA1, ADD2, E1BHJ0, CDC42EP4, HAX1, SCIN, FER, CYFIP1, CAPZA2, COTL1, TMOD2, HCLS1, VASP, TWF2, ADD3, SPTB, CDC42EP5, CFL2, CYRIA,
LATS1, CCL26, ARF6, PFN2, ARHGAP18, CAPZA3, TWF1, KANK4, KANK2, NCKAP1L, GBA2, SPTBN4, PFN3, CCL11, SSH1, TMSB4
